# Endocytic vesicle membrane

Organism: Homo sapiens
Source: Enrichr library Jensen COMPARTMENTS
Set type: proteins located in a subcellular compartment
Resource: http://compartments.jensenlab.org/

Genes (143):
HLA-DPB1, GRIA4, CAV1, LAMP1, AP1S1, RAB8B, CAMK2D, SYT7, HBEGF, WASL, WNT3, TCIRG1, CD207, EPN2, LDLR, CAMK2A, WNT7B, ATG12, ATP6V0C, UBA52, RAB8A, AP2A2, RAB10, CACNG3, FCGR1BP,
SLC11A1, INPP5B, HLA-DRB1, AP2A1, CD163, RPS27A, SMO, EPS15, RAB20, RAB11B, ROR2, CAMK2G, RAB23, AP1M1, CACNG2, GRIA2, CLVS1, HLA-B, WLS, ANXA3, STAB2, WNT3A, RAB34, WNT4, HLA-A,
GRIA1, AP1S2, FCGR1A, WNT6, AP1B1, RAB9A, AP2S1, WNT1, SH3GL2, WNT7A, AP1M2, HLA-G, MDM2, COLEC12, PTCH1, SGIP1, TLR1, RAB7A, FZD2, TYRP1, HLA-DPA1, ATP6V0A1, ATP6V0E1, PIK3R4, OCRL,
ATP6V0D2, HLA-C, RAB11FIP1, LRP1, ATP6V0D1, VAMP7, STAB1, NOS3, B2M, CLVS2, RAB32, SLC18A3, AP2B1, ATP6V0A4, RAB31, IRGM, CD9, RAB43, RAC2, MSR1, UBB, FZD4, RILP, HLA-DQA2, PIK3C3,
WNT5B, WNT5A, GPR161, AP1G1, RAB9B, HLA-F, CYBA, CACNG8, APOB, RAB39A, RAB22A, CAMK2B, CACNG4, TLR2, RAB5A, FZD5, UBC, CD74, ATP6V0B, RAB38, ATP6V0E2, HLA-E, MARCO, SCARF1, DMBT1,
HLA-DRA, NOSTRIN, ATP6V0A2, CYBB, LAMP2, ATG5, CD36, GRIA3, TLR6, PICK1, SCARB1, DNM2, CORO1A, DLG4, CLTC, HLA-DRB5, AP1S3, AP2M1
